GO term: cellular response to salt stress
Species: Candidozyma auris
Database: Gene Ontology annotations
Description: Any process that results in a change in state or activity of a cell (in terms of movement, secretion, enzyme production, gene expression, etc.) as a result of a stimulus indicating an increase or decrease in the concentration of salt (particularly but not exclusively sodium and chloride ions) in the environment.
Identifier: GO:0071472
Synonyms: cellular response to ionic osmotic stress; cellular salinity response
Parent terms: is a response to salt stress; is a cellular response to osmotic stress
Aspect: biological process
Evidence codes: IEA electronic annotation

Genes annotated directly (1):
- B9J08_000822: acts upstream of or within, IEA
